Organism: Homo sapiens
Source: Harmonizome dataset TargetScan Predicted Conserved microRNA Targets
Set type: microRNA
Association: target gene-microRNA associations predicted using conserved miRNA seed sequences
Measurement: association by computational motif search

Genes (217):
SLCO1A2, FOXN2, TOP1, CDK13, STXBP4, SFR1, SCIMP, KIAA0232, PLEKHA1, RUFY3, ARIH2, HSPA2, BTBD7, TLCD5, FBXO28, ANKS1A, SLAIN1, MBNL1, ENKUR, PDPK1, LMTK3, SLAIN2, SLC71A2, KCNQ3, AMOTL2,
ZNRF3, MEST, C17orf58, DIPK2A, THBD, OST4, TMEM131, NDFIP2, CASP3, SNX13, BDNF, USP8, DDX3X, NUDT17, ZNF197, ARHGEF7, ATP8B1, HIPK3, NEURL1B, SRGAP2, OGDH, OLA1, STK35, GALNT13, FSCN3,
UBTF, SSR3, ARFGEF1, DYRK2, BAGE4, BAGE5, MTMR1, FOXD3, SERTM1, FBN1, SGK1, NEGR1, FAM168B, MIA3, ABCB10, SYT14, TNPO1, NAALADL2, EPG5, SKP1, NT5C2, SHC4, EN2, DCAF12, EEF1A1,
KMT5A, PAM, DHX15, SYT1, ADGRF4, UBR2, IGFBP5, MARCKSL1, CT62, BAGE2, BAGE3, SYT4, SMARCAD1, EPB41L3, DENND10, TMEM26, IL6ST, RERG, EPC2, BTBD3, TLR6, TPPP, BACH1, LSAMP, CIMIP6,
NAB1, SPCS2, SPATA6, BACE1, PDE5A, NR2F2, LHFPL3, LIMD2, SIRPA, FAM120A, SYNC, TCF7L2, NFX1, ARL5B, HOMEZ, HS3ST3B1, VCF1, PAIP2, PDE1C, PTGFRN, LAMP3, CALN1, MATR3, SAMD5, SYNCRIP,
TTC28, NDC1, SMOC1, NFIB, DIMT1, SBNO1, USP2, RUNX3, CASKIN1, SEPTIN3, CNBP, LIN9, NCOA2, RPE, NOL4L, MORF4L2, CDV3, LMX1A, SLC7A14, SGPL1, SCN8A, SORT1, UBE2G1, RNF19A, NLK,
VEZF1, AEBP2, TMEM181, BCORL1, SORCS3, GPR155, STAG2, IPO5, SMARCA5, RGS3, GPKOW, COL1A1, CLTC, WDTC1, DLX3, GPR158, MIEF1, STX6, HNMT, RUNX1, TRDMT1, SPCS3, MXD1, PAPOLG, RASGRF1,
GM2A, ZNF280C, PTP4A1, GGACT, TSC22D3, FLI1, LIN7C, UBE2H, ARID1B, GAN, EIF5A2, XPR1, GATC, MMP16, SSR1, UBN2, ATXN7L3B, DICER1, SRSF1, MAF, PHACTR2, LRATD2, SLC23A2, YTHDC1, NRK,
TMEM135, TET3, B3GALNT2, GFPT1, KLF12, KLHL42, KPNA1, GABRA4, ZCCHC14, SCD, CILK1, NFIA, AAK1, LPP, IYD, NSD1, GABRB3

Set: hsa-miR-382
microRNA 382. microRNAs (miRNAs) are short (20-24 nt) non-coding RNAs that are involved in post-transcriptional regulation of gene expression in multicellular organisms by affecting both the stability and translation of mRNAs. miRNAs are transcribed by RNA polymerase II as part of capped and polyadenylated primary transcripts (pri-miRNAs) that can be either protein-coding or non-coding. The primary transcript is cleaved by the Drosha ribonuclease III enzyme to produce an approximately 70-nt stem-loop precursor miRNA (pre-miRNA), which is further cleaved by the cytoplasmic Dicer ribonuclease to generate the mature miRNA and antisense miRNA star (miRNA*) products. The mature miRNA is incorporated into a RNA-induced silencing complex (RISC), which recognizes target mRNAs through imperfect base pairing with the miRNA and most commonly results in translational inhibition or destabilization of the target mRNA. The RefSeq represents the predicted microRNA stem-loop. [provided by RefSeq, Sep 2009] (NCBI Entrez Gene Database, 494331)
Link: http://www.targetscan.org/cgi-bin/targetscan/vert_70/targetscan.cgi?mirg=hsa-miR-382
